Organism: Homo sapiens
Source: ChEA3 tissue library, breast
Content: genes co-expressed with the factor in samples of this tissue

Co-expressed genes (300):
HNRNPH1, CCNT2, SLC25A36, ZNF75D, SRSF1, PRPF3, SF3B1, HMGN1, DDX23, CPSF6, TRIM37, DDX42, RPS6KB1, HIPK1, PCMTD2, TOP2B, ZBTB26, RBM12B, ZC3H11A, MON2, ZFP62, PRPF39, SPIN3, SYTL2, INTS2,
SIKE1, CMTR2, ZNF12, RBAK, CAND1, VMP1, MYO5C, MSI2, PSMD6, CHD6, SPTSSB, APPBP2, ZMYM2, DHX40, RBM39, UBA5, DIDO1, BRWD1, MREG, PPP6R3, PAXBP1, UGDH, ZDHHC23, ZMYND11, TBK1,
ATG2B, HEATR6, PPM1D, SETDB1, SMARCD2, TLK2, FAM199X, CSDE1, PPP1R15B, SYTL5, TRPM7, UBE4A, ZDHHC20, BRIP1, GPHRB, SPICE1, SLC25A24, NRCAM, MIER3, B3GALNT1, FAM106DP, COG3, MED13, GRHL2, CCDC170,
ZNF84, PPM1H, ZNF572, USP32, PRMT6, MTMR4, FAM120AOS, EIF4B, SP3, SMIM14, SPOPL, HECTD1, ZNF140, ATXN7, NRAS, IST1, NCOA3, GFRA1, XPO1, NELFCD, KLHL12, SP1, ZNF263, NMD3, VPS45,
SULF2, FOXA1, CCDC117, ZNF24, ZNF443, STX16-NPEPL1, CDKN1B, PLEKHF2, AP1G1, OGT, BCAS2, KMT5B, NEBL, BCLAF1, ATMIN, UBR5, CCNT1, DMXL2, SLC9A2, MBTPS1, DICER1, SLC38A1, SLC35A1, TUBD1, NBN,
DCPH1, SOCS4, KLHDC2, OTUD6B, SPPL2A, RRN3, NDUFB8P2, SENP6, STX16, MATR3, UBFD1, SEC22B, PAN2, NR2C2, ERI2, CDYL2, MAP4K3, BCAS3, ZNF217, RRM2B, TSTD2, TBX2, TBC1D30, ARPP19, INPP4B,
PDIK1L, EPB41L5, GPD1L, RNF139, STRBP, CPNE3, DSCAM, SUCO, FUBP1, CLTC, PRELID3B, ATP9A, RP3-382I10.7, PSPC1, MCM3AP, PLCG1, ISOC1, ABCA5, MAP3K7, ELK4, SYT10, LXN, ATOSA, ZFP1, EMP2,
VEZF1, BOD1, ATAD2B, DDX6, XBP1, CTPS2, ZBTB1, DCP2, KLHL36, KDM5B, ZNF510, PRKAR1A, TSPYL4, U2AF1, SRSF5, KIF22, HENMT1, SS18L1, OSGIN2, ZNF664, AC240274.1, ARHGAP12, COIL, TRAFD1, BTAF1,
DPY19L4, DHX15, CDC50B, SIX4, ADAMTS19, ZNF680, ZNF138, GABPB1, ZBTB6, RP11-141C7.3, TPTE, GREB1, ESR1, ANAPC4, SNX4, NRIP1, GLCCI1, CCDC83, CERS2, ZNF627, AP4B1, ARID2, NET1, PCF11, CEP15,
SUDS3, NBPF1, WDR33, HOOK1, RALGPS2, PKP4, PCGF3, ADRA2C, ATXN7L3B, OXR1, EWSR1, RABGAP1, WDR5B, HNRNPH2, RPL7P39, REV1, BIRC6, NUP160, RP11-488L18.4, GPR160, FAM91A1, ZNF322, ZDHHC17, SLC2A3P4, MRFAP1L1,
PPP1R3D, TAF7, MBTD1, RPE, ENSA, TIA1, KHNYN, CHTOP, DDX17, MARCHF7, GTF2IP4, DYRK2, SLC7A2, EPM2AIP1, ZSWIM5, ZFP90, ZNF518A, ZXDC, ZBTB41, FTSJ3, DDX5, ALDH5A1, DGKE, HSPD1P11, RP11-43F13.1,
LRRC37A16P, ANKRD61, XPOT, SMG8, MYB, ZNF239, CDH1, VSIG10, TOPBP1, SLC19A2, PDS5A, ZBED6, RP11-15E18.5, MTX3, PHOSPHO2, GTF2I, TP53INP1, TRIQK, ZNRF1, HSPA8P15, TRAPPC10, RP11-71H17.1, PPM1E, GAN, SF3B3

Transcription factor: CREBZF (CREB/ATF bZIP transcription factor)
